Organism: Macaca mulatta
Source: Gene Ontology annotations
Aspect: biological process
Evidence codes: IBA biological aspect of ancestor; IEA electronic annotation

Genes annotated directly (3):
- TEK (TEK receptor tyrosine kinase): involved in, IEA
- ANGPT1 (angiopoietin 1): involved in, IBA; IEA
- ANGPT2 (angiopoietin 2): involved in, IBA; IEA

GO term: Tie signaling pathway
The series of molecular signals initiated by an angiopoietin binding to the Tie receptor, and ending with the regulation of a downstream cellular process, e.g. transcription.
Identifier: GO:0048014
Synonyms: Tek receptor signaling; Tie receptor signaling pathway; Tie receptor signalling pathway
Parent terms: is a cell surface receptor protein tyrosine kinase signaling pathway
